Organism: Homo sapiens
Source: DGIdb

Targets (30):
- NOP2 (NOP2 nucleolar protein): NCI
- VIM (vimentin): NCI
- EPCAM (epithelial cell adhesion molecule): NCI
- PIK3CG (phosphatidylinositol-4,5-bisphosphate 3-kinase catalytic subunit gamma): NCI
- FYN (FYN proto-oncogene, Src family tyrosine kinase): NCI
- MMP2 (matrix metallopeptidase 2): NCI
- TNFAIP1 (TNF alpha induced protein 1): NCI
- IL2RA (interleukin 2 receptor subunit alpha): agonist; ChEMBL, NCI, TEND, TdgClinicalTrial
- SOCS1 (suppressor of cytokine signaling 1): NCI
- CBL (Cbl proto-oncogene): NCI
- MAPK14 (mitogen-activated protein kinase 14): NCI
- TYK2 (tyrosine kinase 2): NCI
- IL2 (interleukin 2): TTD
- IL2RG (interleukin 2 receptor subunit gamma): agonist; ChEMBL, TEND, TdgClinicalTrial
- VIPR1 (vasoactive intestinal peptide receptor 1): NCI
- PIK3CB (phosphatidylinositol-4,5-bisphosphate 3-kinase catalytic subunit beta): NCI
- PRF1 (perforin 1): NCI
- FCGR2B (Fc gamma receptor IIb): NCI
- STAT4 (signal transducer and activator of transcription 4): NCI
- FCGR3B (Fc gamma receptor IIIb): NCI
- CD28 (CD28 molecule): NCI
- FCGR3A (Fc gamma receptor IIIa): NCI
- PIK3CA (phosphatidylinositol-4,5-bisphosphate 3-kinase catalytic subunit alpha): NCI
- IL2RB (interleukin 2 receptor subunit beta): agonist; ChEMBL, TEND, TdgClinicalTrial
- CD40LG (CD40 ligand): NCI
- CD40 (CD40 molecule): NCI
- CD244 (CD244 molecule): NCI
- ILF3 (interleukin enhancer binding factor 3): NCI
- CD2 (CD2 molecule): NCI
- TG (thyroglobulin): NCI

Compound: ALDESLEUKIN
